Organism: Homo sapiens
Source: Human Reference Atlas ASCT+B tables
Organ: bone marrow
References: https://doi.org/10.1038/ni.1889

Gene markers (5):
- CYTL1 (cytokine like 1)
- HPGDS (hematopoietic prostaglandin D synthase)
- SERPINB1 (serpin family B member 1)
- MEST (mesoderm specific transcript)
- GATA2 (GATA binding protein 2)

Protein markers (9):
- CD123lo
- CD135+
- CD14-
- CD16-
- CD3-
- CD34+
- CD38+
- CD45RA-
- CD56+

Cell type: common myeloid progenitor, bone marrow
Located in: Bone marrow
